Set: BIOCARTA_INTEGRIN_PATHWAY
Species: Homo sapiens
Database: MSigDB 2026.2.Hs, BioCarta pathways
Description: Integrin Signaling Pathway. Integrins are cell surface receptors that interact with the extracellular matrix and mediate intracellular signals in response to the extracellular matrix including cellular shape, mobility, and progression through the cell cycle. Integrins do not themselves possess a kinase domain or enzymatic activity but rely on association with other signaling molecules to transmit signals. Interactions between the extracellular matrix and the actin cytoskeleton commonly take place at focal adhesions on the cell surface that contain localized concentrations of integrins, signaling molecules, and cytoskeletal elements. Talin forms a direct interaction with the integrin cytoplasmic domain, and interacts with cytoskeletal elements (actin) and signaling factors. Paxillin and CAS also localize in focal adhesions and may serve as a scaffold for other integrin signaling components like FAK and src. Interaction of FAK, CAS and src may be required for integrin regulation of cell cycle progression. The CrkL adaptor protein may regulate downstream integrin signaling. Growth factor signaling pathways and the caveolin receptor exhibit important cross talk with integrin receptors in cellular responses like activation of map kinase, proliferation and motility.

Members (34):
ACTA1, ACTN1, ACTN2, ACTN3, BCAR1, BCR, CAPN1, CAPNS1, CAPNS2, CAV1, CRKL, CSK, FYN, GRB2, HRAS, ITGB1, JUN, MAP2K1, MAP2K2, MAPK1, MAPK3, MAPK8, PPP1R12B, RAF1, RAP1A,
RAPGEF1, RHOA, ROCK1, SHC1, SOS1, TLN1, TNS1, VCL, ZYX
